Organism: Danio rerio
Source: Alliance of Genome Resources disease annotations
Evidence codes: IEA electronic annotation

Associated genes (1):
- spry4 (sprouty homolog 4 (Drosophila)): implicated via orthology, IEA based on SPRY4 (Hsa)

Disease: hypogonadotropic hypogonadism 17 with or without anosmia
A hypogonadotropic hypogonadism that has material basis in heterozygous mutation in the SPRY4 gene on chromosome 5q31, sometimes in association with mutations in other genes.
Identifier: DOID:0090079
Synonyms: HH17; SPRY4-related condition
Parent terms: is a autosomal dominant disease; is a hypogonadotropic hypogonadism; is a Olfaction Disorders
